Signature: BoneMarrow_Mori05_20genes
Species: Homo sapiens
Database: GeneSigDB
Description: TABLE 2. Genes regulated under neuronally differentiated conditions a N  neuronally differentiated UE7T-13 cells; C  undifferentiated UE7T-13 cells; P  judged to be \present\" (expressed) in neuronally differentiated UE7T-13 cells; A  judged to be \"absent\" (not expressed) in undifferentiated UE7T-13 cells. b The normalized values were calculated from data obtained in UE7T-13 cells as described in Material and Methods. c MMTV  mouse mammary tumor virus."
Tissue: Bone Marrow
Study organism: Human
Platform: affy_U133A
Source paper: PMID 15923633, Table21

Genes (19):
ASIC1 SLC6A6 CDH19 SYNJ1 CACNA1C ITGA6 NR4A2 CSPG4 ACTC1 SLC2A5 SNAP25 KYNU CDC42EP3 KCNJ15 PGF CACNA1A CCN5 CP PLXDC1
